cornified envelope
Danio rerio, Gene Ontology annotations

A type of plasma membrane that has been modified through addition of distinct intracellular and extracellular components, including ceramide, found in cornifying epithelial cells (corneocytes).

Identifier: GO:0001533
Parent terms: is a plasma membrane
Aspect: cellular component
Evidence codes: IBA biological aspect of ancestor; IEA electronic annotation

Genes annotated directly (2):
- cnfn (cornifelin): is active in, IBA
- ppl (periplakin): located in, IEA
